Gene set: hsa-miR-4678
Species: Homo sapiens
Database: Harmonizome dataset TargetScan Predicted Conserved microRNA Targets
Link: http://www.targetscan.org/cgi-bin/targetscan/vert_70/targetscan.cgi?mirg=hsa-miR-4678
Set type: microRNA
Association: target gene-microRNA associations predicted using conserved miRNA seed sequences
Measurement: association by computational motif search

Genes (240):
PARP8, FNDC3B, PIERCE2, FOXG1, PPIL1, PPP1R3A, RAI2, DVL3, DAB2, CNOT4, PFKP, KAT6B, TM4SF20, MED8, ANAPC16, GPR155, NR1D2, TMEM170B, SAP18, DOCK3, HELZ, ABCB5, EYA4, IGDCC3, GSPT1,
CCNG2, PIK3C2A, TRAT1, ELOC, USP12, SERF2, LRP6, NRARP, MAP3K2, PSEN1, ATXN7L2, WAC, FYB1, CYLD, CHAMP1, DSCAML1, MTURN, SYT1, BNC2, HECTD2, APOOL, PHYHIPL, MYCN, ZPLD1, GTF2I,
DCAF8, ARL1, BCAS1, ALKBH1, GABRB2, CELF4, BICRAL, ADAMTS4, MIER3, LAMP2, PPP1R9A, YIPF1, TAB2, FAM177A1, FARP1, RASGRP1, SLC38A9, G2E3, AKAP12, ATG7, WASL, GHR, DCUN1D4, ST8SIA4, MAP3K20,
DUSP1, SMAP1, DPY19L1, LYN, B3GNT1, SLC16A10, SCYL3, EPHA4, LAMA1, GRB10, SIRT1, SLC26A4, CPED1, ARID3B, CPEB2, SNX5, ZSCAN30, DYRK1A, IL6R, TRHDE, ARHGAP44, AAK1, POU2F2, SPCS3, HTRA2,
NAA50, SERBP1, TRAPPC8, SLC25A4, YPEL2, RORC, C2orf69, FUT9, UBE2E1, MIA3, DNAJB11, SYT2, LCK, MIDN, SHC3, ROCK1, CYTH1, SLCO4C1, GALNT12, SP1, USP34, GK5, NOX4, KIAA0408, MGST3,
ADAMTS9, PAX5, ZNF566, SLC28A3, MANEAL, TMC7, MLLT1, ATXN7, DZIP1, PPARGC1B, CCNY, EYA3, NFATC3, PCDH19, LRRN3, TSPAN2, XKR4, PNP, RNF170, MBD2, UBL3, LBH, TIAL1, SIMC1, GRHL2,
SMAD2, CDH6, DLGAP2, ACVR1C, CEP85L, FBN2, HIC2, PDGFA, EDEM1, SLC37A4, ANTXR2, SLC7A14, HK2, CALM3, GPR158, SLC35F1, MGAT4A, PPARGC1A, GNG2, NIPA1, TTC39C, TET3, BCL7A, CEP164, ZKSCAN2,
SEC24C, DICER1, RPS6KA2, RUNX1, AGPS, NUCKS1, LPGAT1, PDE4D, KIF1B, TSPAN9, GATAD2B, DCLK1, TNRC6C, VSX2, GLI2, KPNA4, PTAR1, DNAJB1, RASGRF1, ENAH, LIMD1, PGAP1, NFIA, NAP1L1, DRP2,
MIB1, MTCL3, VANGL2, SPIRE1, CPEB3, CCND1, MDM4, SYT9, SMG1, DUSP9, WWTR1, SNX27, AGO4, POU2F1, KCMF1, KIAA0040, CPEB4, ZMIZ1, CCND2, ARK2N, ACVR2B, STXBP4, TMEM229B, KIAA0930, ADCY9,
GPR137C, CAPN15, FOXN3, BLTP3A, TNRC6B, GDF11, LDLRAD4, SLC25A53, TMTC3, PLEKHM3, COL19A1, TENM1, USF3, SHANK2, ONECUT2
